activation of plasma proteins involved in acute inflammatory response
Mus musculus, Gene Ontology annotations

Any process activating plasma proteins by proteolysis as part of an acute inflammatory response.

Identifier: GO:0002541
Parent terms: is a protein processing; part of acute inflammatory response
Aspect: biological process
Evidence codes: ISO sequence orthology

Genes annotated directly (1):
- F3 (coagulation factor III, tissue factor): involved in, ISO
